# IRF7 (interferon regulatory factor 7)

Organism: Homo sapiens
Source: ChEA3 tissue library, heart
Content: genes co-expressed with the factor in samples of this tissue

Co-expressed genes (300):
PIM3 SERTAD1 NFKBIA TNFRSF4 CX3CL1 IFRD2 BCL3 NFKB2 SECTM1 GSDMD OASL MAP3K14 TNIP2 HDAC11 TNFRSF6B TNFSF12 ESRRA ECSIT MIR1199 FES SCO2 TRIP10 IRF1 SHARPIN CDC42EP4
CXCL2 KLHL21 CHRD IL15RA SLC15A3 PPP1R12C SBNO2 MOB3C EGFL7 PSMB10 TUFM MAF1 TLE5 MRPL53 ABI3 NR1H2 CEBPB ACADVL IFI27 MAPKAPK2 ITPRIP ENKD1 IL17RC GCAT SLC66A2
MAP1LC3A RALGDS PITPNM1 ABTB1 MAP3K10 ZNF524 RNF122 CDK2AP2 EFNA1 BATF3 AURKAIP1 MUL1 CEBPD SERPINB1 IL6R TOM1 RAB20 SLC25A28 TWF2 ECH1 FBXW5 PYCR2 SLC49A3 NDUFA3 WDR45
PMVK RASL11A ELL RAB3IL1 KANK3 CLTB TSSC4 CHST7 CLDN5 ACADS C11orf96 CIAO2B SNCG FXR2 CSRNP1 GTPBP6 AUP1 SOCS3 MRPS24 CCDC124 PRDX5 MKNK2 APOL3 HPCAL1 CIMAP1B
SIGIRR BAIAP2 HACL2 MAP2K3 PHF1 AIFM2 ZBTB17 MRPL41 DUS1L IFI35 SEMA3B AGPAT2 DOHH INAFM1 NENF TAFAZZIN NEURL3 VPS4A NDUFB2 PLEKHA4 TMEM255B PAM16 GZMB HMOX2 TIMM44
PARP10 MZT2B SIRT2 TMEM204 CST3 RASGRP2 SPSB3 CPTP POR ZFP36 NDUFA13 GUK1 TAMALIN DUS3L HEXD ITPK1 POU6F1 TFEB ARPC5L CIAO3 TMEM205 PKN3 CXCL10 INTS11 A4GALT
BAD AIP GHDC RPS19BP1 ETFB EGLN2 NHERF2 IPO13 RILP ANXA11 DUSP26 MRPS15 SLC25A42 RABEP2 METRNL DCXR CCDC22 BST2 MAP3K6 C11orf68 KLF10 CCND3 ARC REX1BD TRMT61A
MAP3K3 SURF1 COX14 CLASRP RAMP3 DTX1 NDUFB11 GPX4 STX4 MRPL12 DBNDD2 FBXO31 COX6A2 CCDC107 S1PR4 PWWP2B FASTK CASKIN2 FUZ PPP1R3F CCL8 CYC1 JMJD6 ULK3 YBX3
NME3 BSG THBD CCDC61 TMEM219 SSNA1 GADD45GIP1 SLC6A8 TYMP CLEC3B ADGRG1 HLA-DRB1 IMP4 COX4I1 MRPL24 RP11-2C24.9 CXCL3 BCL7B NDUFS8 PTGDS MZT2A SLAMF1 SMIM5 ZNF358 TCF15
CD79B SELENOO NDUFB10 NDUFB7 URGCP MRPL38 UBALD1 TRIM63 MCRIP2 PPP6R2 SLC2A4RG SH2D3C GJA4 ARRDC2 TTC38 RHOD FIS1 GUCD1 FBXL15 HSPBP1 LSM10 MAFF POLR2J TRADD UBE2M
MARCHF2 CHCHD10 APBA3 SGTA NELFB TNFRSF25 FBRSL1 CHADL RAD23A LRPAP1 RASIP1 CD7 UCKL1 RPP25L GIMAP1-GIMAP5 METTL26 FLOT1 RASSF1 ADCY3 MAFK SLC12A7 BAG3 UQCRC1 DNAJA3 PPAN
CSF3 ADAMTS4 ABHD14A SLX9 HLA-A PLEKHM2 CTSF TMED1 CENPB CYTH1 FCSK INPP5K NAXE KCNIP3 HLA-E SHROOM1 ATOH8 ECHS1 GAMT FBXW4 SDR39U1 ATP6V0B NDUFA11 BORCS6 PHC2
